Growth Hormone-Secreting Pituitary Adenoma
Homo sapiens, Harmonizome dataset DisGeNET Gene-Disease Associations

Link: https://www.disgenet.org/browser/0/1/0/C0346302
Set type: disease
Association: gene-disease associations curated from genetic association studies
Measurement: genetic association by data aggregation from genome-wide association and other genetic association studies

Genes (55):
- TRHR (thyrotropin releasing hormone receptor)
- PTTG1 (PTTG1 regulator of sister chromatid separation, securin)
- MEN1 (menin 1)
- GPR101 (G protein-coupled receptor 101)
- WIF1 (Wnt inhibitory factor 1)
- HEPN1 (hepatocellular carcinoma, down-regulated 1)
- PITX2 (paired like homeodomain 2)
- AHR (aryl hydrocarbon receptor)
- BRD2 (bromodomain containing 2)
- RASSF3 (Ras association domain family member 3)
- BCL2L11 (BCL2 like 11)
- GNAS (GNAS complex locus)
- POU1F1 (POU class 1 homeobox 1)
- GHRH (growth hormone releasing hormone)
- ZACN (zinc activated ion channel)
- GHRHR (growth hormone releasing hormone receptor)
- GH1 (growth hormone 1)
- MTOR (mechanistic target of rapamycin kinase)
- SLC20A1 (solute carrier family 20 member 1)
- TRH (thyrotropin releasing hormone)
- KL (klotho)
- PKD1 (polycystin 1, transient receptor potential channel interacting)
- STAT3 (signal transducer and activator of transcription 3)
- IGF1 (insulin like growth factor 1)
- SSTR2 (somatostatin receptor 2)
- CXCR4 (C-X-C motif chemokine receptor 4)
- GHR (growth hormone receptor)
- GHSR (growth hormone secretagogue receptor)
- JAK2 (Janus kinase 2)
- IL6 (interleukin 6)
- ARG2 (arginase 2)
- SSTR3 (somatostatin receptor 3)
- PRKACB (protein kinase cAMP-activated catalytic subunit beta)
- ESR2 (estrogen receptor 2)
- PRKAR1A (protein kinase cAMP-dependent type I regulatory subunit alpha)
- PTPRF (protein tyrosine phosphatase receptor type F)
- APCS (amyloid P component, serum)
- AIP (AHR interacting HSP90 co-chaperone)
- EGF (epidermal growth factor)
- POMC (proopiomelanocortin)
- SDHD (succinate dehydrogenase complex subunit D)
- USP8 (ubiquitin specific peptidase 8)
- SYT1 (synaptotagmin 1)
- RORC (RAR related orphan receptor C)
- ESRP1 (epithelial splicing regulatory protein 1)
- FGFR4 (fibroblast growth factor receptor 4)
- NF1 (neurofibromin 1)
- SFRP4 (secreted frizzled related protein 4)
- COASY (Coenzyme A synthase)
- PLAGL1 (PLAG1 like zinc finger 1)
- SSTR5 (somatostatin receptor 5)
- SST (somatostatin)
- PRL (prolactin)
- CDKN2A (cyclin dependent kinase inhibitor 2A)
- GDNF (glial cell derived neurotrophic factor)
